vascular endothelial growth factor receptor-3 signaling pathway (GO:0036325)
Homo sapiens, miEAA, GO Annotations indirect mature

microRNAs (11):
hsa-miR-603, hsa-miR-362-3p, hsa-miR-577, hsa-miR-329-3p, hsa-miR-4789-5p, hsa-miR-5000-5p, hsa-miR-6736-3p, hsa-miR-8485, hsa-miR-335-5p, hsa-miR-3924, hsa-miR-3941
